GO term: aldehyde-lyase activity
Species: Aspergillus nidulans FGSC A4
Database: Gene Ontology annotations
Description: Catalysis of the cleavage of a C-C bond in a molecule containing a hydroxyl group and a carbonyl group to form two smaller molecules, each being an aldehyde or a ketone.
Identifier: GO:0016832
Parent terms: is a carbon-carbon lyase activity
Child terms with annotated genes: deoxyribose-phosphate aldolase activity (1); dihydroneopterin aldolase activity (2); fructose-bisphosphate aldolase activity (3); threonine aldolase activity (2); sphinganine-1-phosphate aldolase activity (1); indole-3-glycerol-phosphate lyase activity (1); fructose 6-phosphate aldolase activity (1); 2-hydroxyacyl-CoA lyase activity (1)
Aspect: molecular function
Evidence codes: IBA biological aspect of ancestor; IEA electronic annotation

Genes annotated directly: enables, IBA (4):
ANIA_03701 ANIA_09425 ANIA_05544 ANIA_05295

Genes annotated directly: enables, IEA (4):
- ANIA_02334 (class II fructose-bisphosphate aldolase)
- ANIA_02875 (fructose-bisphosphate aldolase FBA1)
- ANIA_01888 (class II fructose-bisphosphate aldolase)
- ANIA_04913 (protein phk)

Further genes annotated to more specific terms (9):
- ANIA_01989 (sphinganine-1-phosphate aldolase DPL1)
- ANIA_04772 (uncharacterized protein)
- ANIA_04979 (protein folA)
- ANIA_05426 (threonine aldolase family protein)
- ANIA_06032 (trifunctional dihydropteroate synthetase/dihydrohydroxymethylpterin pyrophosphokinase/dihydroneopterin aldolase FOL1)
- ANIA_07564 (threonine aldolase GLY1)
- ANIA_10214 (indolepyruvate decarboxylase family protein)
- ANIA_10282 (damage-control phosphatase ARMT1 family protein)
- trpB (tryptophan synthase TRP5)
